KCTD21-AS1
Homo sapiens, miEAA, NPInter mature

microRNAs (13):
- hsa-miR-376a-3p
- hsa-miR-6504-3p
- hsa-miR-379-3p
- hsa-miR-378h
- hsa-miR-493-5p
- hsa-miR-3064-3p
- hsa-miR-3167
- hsa-miR-340-5p
- hsa-miR-376b-3p
- hsa-miR-876-5p
- hsa-miR-378c
- hsa-miR-378b
- hsa-miR-422a
